Organism: Mus musculus
Source: Gene Ontology annotations
Aspect: cellular component
Evidence codes: IPI physical interaction

Genes annotated directly (2):
- Cecr2 (CECR2, histone acetyl-lysine reader): part of, IPI with Smarca5 (part of testis) PMID:22154806
- Smarca5 (SNF2 related chromatin remodeling ATPase 5): part of, IPI with Cecr2 (part of testis) PMID:22154806

Further genes annotated to more specific terms (13):
Bptf, Baz2a, Bacc1, Rbbp4, Hmgxb4, Rsf1, Chrac1, Baz1a, Pole3, Baz1b, Luzp1, Rbbp7, Smarca1

GO term: ISWI-type complex
Any nuclear protein complex that contains an ATPase subunit of the imitation switch (ISWI) family. ISWI ATPases are involved in assembling chromatin and in sliding and spacing nucleosomes to regulate transcription of nuclear RNA polymerases I, II, and III and also DNA replication, recombination and repair.
Identifier: GO:0031010
Parent terms: is a SWI/SNF superfamily-type complex
Child terms with annotated genes: CHRAC (4); NURF complex (7); ACF complex (2); RSF complex (2); WICH complex (2); NoRC complex (2); CERF complex (4)
